# Thrombocythemia, Essential

Organism: Homo sapiens
Source: Enrichr library DisGeNET
Set type: genes associated with a disease
Resource: https://www.disgenet.org

Genes (144):
STAT3, RUNX1T1, CTNNB1, ITGB3, ANXA5, GATA1, ERCC2, IGH, FLT1, SELP, PRAM1, SOCS1, HSPA4, CDSN, SLC14A2, ABL1, IFNA2, MIR203A, SOAT1, IFI27, SELENOP, SELE, LDHA, MYC, MDM2,
MIR143, IDH2, LINC01152, NFATC2, EPO, CXCR4, RN7SL263P, HAVCR2, IFNA1, SRSF2, SERPIND1, SMAD4, PRSS27, ARG2, SOCS3, AKR1C4, STAT5B, HAMP, EVPL, PRB1, HDAC6, NR3C1, IRS2, NFE2, MYB,
NOS3, CCND1, HDAC9, F3, CBL, CD177, CD34, CALR, PDGFA, TSC1, BCR, RAP1A, IL6, FANCB, IFNG, MPL, PGF, PTX3, EPOR, G6PD, TYK2, DERL1, REN, MIR221, CXCL12,
HMGA2, CXCR2, CD63, VEGFA, CRP, TFPI, DAAM1, PAEP, GDF15, TET2, CSF2, HDAC11, CHEK2, CXCR1, HPSE, SESN2, STAT1, MIR490, ITGAM, FLI1, F2, IGF2, BCL2L1, TP53, DLK1,
CXCL8, FCGR2A, MCAM, CHI3L1, THBS1, IL3, MTHFR, H2AX, LCN2, SETD2, SLC14A1, ASXL1, CXCL1, NRAS, STAT5A, TERF2IP, BNIP3L, THPO, IDH1, ITGA2B, TERT, PDGFB, IFNA13, MIR146B, CDR1,
SH2B3, VTN, SOCS2, F7, CDH13, TGFB1, AR, FGF2, HBS1L, UCP2, FLII, RARS1, F5, CSF3R, RABGEF1, JAK2, NTRK1, HFE, LDHC
